positive regulation of blood coagulation
Macaca mulatta, Gene Ontology annotations

Any process that activates or increases the frequency, rate or extent of blood coagulation.

Identifier: GO:0030194
Synonyms: up regulation of blood coagulation; up-regulation of blood coagulation; upregulation of blood coagulation
Parent terms: is a regulation of blood coagulation; is a positive regulation of coagulation; is a positive regulation of wound healing; is a positive regulation of hemostasis
Regulates: positively regulates blood coagulation
Child terms with annotated genes: activation of blood coagulation via clotting cascade (2); negative regulation of fibrinolysis (5); phosphatidylserine exposure on blood platelet (1)
Aspect: biological process
Evidence codes: IBA biological aspect of ancestor; IEA electronic annotation; ISS sequence or structural similarity

Genes annotated directly (3):
- EMILIN2 (elastin microfibril interfacer 2): involved in, IBA; IEA
- F2 (coagulation factor II, thrombin): involved in, IBA; IEA
- F2R (coagulation factor II thrombin receptor): involved in, IBA; IEA; ISS

Genes annotated directly: involved in, IEA (7):
- CD36 (CD36 molecule)
- ENPP4 (ectonucleotide pyrophosphatase/phosphodiesterase 4)
- F12 (coagulation factor XII)
- HPSE (heparanase)
- NFE2L2 (NFE2 like bZIP transcription factor 2)
- SERPINE1 (serpin family E member 1)
- ST3GAL4 (ST3 beta-galactoside alpha-2,3-sialyltransferase 4)

Further genes annotated to more specific terms (6):
ANO6, APOH, F3, HRG, SERPINF2, THBS1
